Organism: Mus musculus
Source: Enrichr library Allen Brain Atlas
Set type: genes expressed above or below the brain average in a brain structure
Resource: http://www.brain-map.org/

Up-regulated or higher (301):
Tmem86b Igsf10 Wdr59 Slc18a3 Khk Shcbp1 M6pr Gtf2a1l Atg5 Gpr45 Fbxw10 Rassf10 Coq10a Dusp22 Timm8a1 Itgb1bp2 Vars1 Fermt3 Ak8 Scaper Gss Lgals1 Slc41a2 Galc Sarm1
Hccs Pkn3 Me1 Entpd3 Zdhhc1 Gpr68 Triap1 Rnaseh2c Dqx1 Abcc10 Hspb8 Rps6kb1 S100a10 Slc35f2 Ipo11 Parva Ano10 C16ORF72 Pard3b Nipbl Hars1 Ankrd9 ZNF454 Ostf1 Itgbl1
Cdkn3 Il1rl1 Vamp3 Mipol1 Ankrd35 Spaca4 Cda Gdap2 ZNF420 Rhbdd3 KIAA1324L Slc5a7 Spr Neurod4 Adamts14 Zmym1 Anxa4 Mep1b Palld Ramac Ap2m1 Mocs3 Nbas Tmem43 FLJ22184
Crygs Capn2 Stx18 Rbak Tcf15 Msn Usp53 Csgalnact2 Slc25a30 Msc Itpr3 Chodl Kctd10 Tacr1 Shisa4 Kcnrg Cd55 Lnx1 Hif1an Nhlrc1 Cst8 Ccdc154 Fhip2a Polg2 Tpp2
Sftpc Vps18 Cidec Lrrc26 Dmp1 Ccdc158 Polm Irx3 Tns1 Cast Ighmbp2 Tal2 Gimap1-gimap5 Sync Thrsp Nog Calcb Dach2 C9ORF89 Ubr1 Ganc Cacybp Qrsl1 P2rx5 Ttk
Crygn Tsks Trex2 Slc10a4 Ufd1 SERPINA3 Abca1 Tinf2 Gal3st1 Dhrs1 Pacrg Cd151 Anxa9 Cyb5r1 Tmem150b Cthrc1 Gpr82 Med21 Esrp2 Scamp1 H1f3 Pdgfd Ncf1 Helq Itga3
Trim42 Tmem121 ZNF449 Pappa Dmrt3 Spdef Mtf2 Rel Mrpl21 Ube2g2 St6galnac1 Dck Lrrc14 P2rx6 Smc1a Hspb1 Cdk1 Spdya C17ORF99 Dcaf5 Gigyf2 Klk14 Gtf2b Vsx1 Ano4
Itm2a Vezf1 Itga9 Upp2 P2ry2 Lmod2 Snip1 Pfn3 Chpf Ppl Cisd3 Tmprss12 Dffa Xk Or4b1 Hspb2 Fam8a1 Atp5mf Mak16 Cmc1 Cfl2 Ano6 H1f6 Mcam Lyzl6
Trhr Fbxl18 Apobr Clic3 Rnf183 Acly Surf2 Pcyt1a Zfp146 Cpvl TPD52L3 Cdhr5 Tfeb Atr C1ORF116 Med4 Sdf2 Pstpip1 Myom2 Bcas1 Casp14 Ninj1 Golt1a Adam19 Ap1g2
Tmem207 Shisal2b Bcl2 Plau Snrnp25 Kcnj14 Rad1 Itpr2 Lrrtm4 Cdx4 Gsc C7ORF49 Tubb1 KIAA1407 Fgf23 Irag1 Stk32a C1ORF158 Evpl Jak1 Gem Tmem126b Gabra2 Rpgrip1l Spem1
Peli3 Tm2d1 KIAA1919 Glyat Layn Esyt1 Rab39b Mtap Eci2 Tsen15 Thg1l Atg2a Tspan12 Pfdn4 Gsr Anxa2 Phtf1 Nhs Zbtb8os Abca9 Ttc36 Senp5 Tcf21 Tnni1 Yeats2
Smyd4 Gys1 Ppig C18ORF8 Mtm1 Hibch Hmcn1 Hddc2 Tab3 Top1mt Nif3l1 Asb17 Nectin4 Ano7 Elmod2 Ccr3 Timm10 Fes Pear1 Orai1 Capn1 Pthlh C2cd2 Uts2 Ccr9
Pms2

Down-regulated or lower (300):
Acot1, Or2t1, Slc6a20b, Dapk2, Efcab6, Pcdhga11, Shisa2, Myl12b, Hspa12b, Irf7, Xbp1, Fzd4, Loxl1, Pcdhgb2, Ercc6l, Rpl30, Drc11, OR5J2, Kcnk7, Ttll10, Gstm1, Il7r, Or5i1, Hook1, Or5a1,
Cntnap3, Unk, Ramp2, Cd46, Tceanc, Myom3, Kcng3, Slc25a47, Cndp1, KIAA1804, Pard6g, Eps8l3, Acvr2a, Fos, Dnajc5b, Krt17, Exoc6, Cpne2, Odam, Krtcap3, Hpdl, Il17f, Lysmd3, St6galnac2, Trip13,
Ripor3, C12ORF60, KIAA1751, Pabpc5, Plcb3, Sgsm2, Iqcf1, En2, Foxa1, Arsk, LOC100132146, Nfkbil1, Lypd6, Tmem53, Clrn3, Or51i2, Lhfpl1, ZNF616, Pnrc2, Rnf169, Cd109, CCDC169-SOHLH2, Csf3r, Itgam, Dnajb13,
Npy, KIF4A, CXORF66, Fbxw4, Col22a1, Slc35f1, Pof1b, Frmpd2, Rbm44, Col8a2, Jund, Uggt2, Otx1, Las1l, Pcdhac1, Spns3, Zan, C17ORF104, Tfap2d, Krt40, Il16, Or10j5, Mpzl3, Slc1a3, Adam17,
Xylt2, Smad2, Pcdhga10, Calb1, Gsx1, Tdrd1, Dapp1, Ppic, Myod1, Lama4, Hpx, Or8d4, Cel, Osgep, P2rx2, Cdc42ep4, Gemin4, Unc5d, Igfbp3, Rbm39, Il20, Tas2r142-ps5, Gata3, Prkg2, Tlr9,
Lgsn, Kctd12, Mboat1, Scarf2, Tmem119, Med1, Slc66a2, Bsx, Prph2, Ptprm, Slc10a1, Gldc, Pck2, Prox1, Slc25a43, Slurp1, Foxg1, Cdh11, Tnfrsf8, Frmd6, Cideb, OR1I1, Pamr1, Taar9, Tom1,
Bpifa3, Dapl1, Omp, Dynlt5, Nudt6, Dennd10, Kcnd3, Sh2d6, Bcl3, Rnase12, Tom1l1, Psmb10, Gpx8, Slc26a3, Zic4, Crabp2, Ephx3, Lif, Slc9a3, C11ORF96, Bpifa1, Ercc8, Tm9sf1, Smagp, Senp1,
C8ORF74, Agr2, Gpr142, Rnf186, Rnf2, Zfp354a, Nfya, Sestd1, Itga1, Dppa2, Glce, Crym, Thsd1, Tmem164, Cntln, Il22ra1, Chrne, Rgsl1, Spmap2l, Lingo2, Nlrc4, Apobec4, Srpx, Pheta2, Nek8,
C14ORF119, Bmp2, Sema6c, Tmem236, Cul7, Stag3, C1ORF189, Mesp2, Lrrc8d, Cys1, Alg9, Pus3, Chml, Osbpl1a, Sulf1, Abcb7, Pcdhga7, SLCO6A1, Slc12a1, Susd5, Slc6a3, Nupr1, Tmem47, C1qb, Trem1,
Oit3, Cpne5, Id2, Tbc1d21, Ahctf1, C1qtnf2, C9ORF9, Ccdc180, D2hgdh, Gpr19, Hpcal4, Tmem95, Fbxo17, Sh3tc1, Itgae, Fads1, Hacd4, C1ORF95, Agap2, Knl1, Slc25a41, Nr2f2, Trim55, Or6a2, Myl2,
Lrrc30, Dpy19l2, Zfp428, Nccrp1, Amacr, C11ORF91, Foxl1, C1ORF106, Fshr, Ifne, Tnfsf18, Slc16a7, Lrrk2, Asb2, Tnfaip8l1, 1700024G13Rik, Bex4, Mapk4, Fgf16, Alg3, Ccdc27, CSHL1, Mfsd2b, Mycbp, Tmem171,
Pebp4, Aicda, Sh2d1a, Klk4, Npas2, Slc16a3, Tcp11l2, Crhr2, TMEM110-MUSTN1, Ugt2b5, Sema4c, Apoa5, Ccdc63, Actn2, Ncf2, Pcca, Fmnl3, Nt5dc3, Prkaa2, Vwde, Slc11a1, Zfp667, Cyp17a1, Fgd5, Slc13a2

Set: r2 part of the trigeminal motor nucleus
